Organism: Gallus gallus
Source: Gene Ontology annotations
Aspect: biological process
Evidence codes: IBA biological aspect of ancestor; IEA electronic annotation; ISS sequence or structural similarity

Genes annotated directly (3):
- SPAST (spastin): involved in, ISS; IEA
- SPATA5L1 (spermatogenesis associated 5 like 1): involved in, IBA
- VCP (valosin containing protein): involved in, IBA

GO term: mitotic spindle disassembly
The controlled breakdown of the spindle during a mitotic cell cycle.
Identifier: GO:0051228
Synonyms: mitotic spindle breakdown; mitotic spindle catabolism; mitotic spindle degradation; spindle breakdown during mitosis; spindle degradation during mitosis; spindle disassembly during mitosis
Parent terms: is a mitotic spindle organization; is a spindle disassembly
